Organism: Mus musculus
Source: Alliance of Genome Resources disease annotations
Evidence codes: IEA electronic annotation; TAS traceable author statement

Associated genes (1):
- Rab28 (RAB28, member RAS oncogene family): implicated, TAS (Rab28<tm1d(EUCOMM)Hmgu>) PMID:30228185; TAS (Rab28<tm1d(EUCOMM)Wtsi>) PMID:30228185 | implicated via orthology, IEA based on RAB28 (Hsa)

Disease: cone-rod dystrophy 18
A cone-rod dystrophy that has material basis in homozygous mutation in the RAB28 gene on chromosome 4p15.
Identifier: DOID:0111024
Synonyms: CORD18; RAB28-RELATED DISORDERS
Parent terms: is a cone-rod dystrophy
